# angiogenesis

Organism: Mus musculus
Source: miEAA, miRPathDB GO Biological process mature

microRNAs (6):
- mmu-miR-125b-2-3p
- mmu-miR-135a-5p
- mmu-miR-135b-5p
- mmu-miR-466n-3p
- mmu-miR-501-5p
- mmu-miR-669m-3p
